GO term: L-aspartate:2-oxoglutarate transaminase activity
Species: Schizosaccharomyces pombe
Database: Gene Ontology annotations
Description: Catalysis of the reaction: L-aspartate + 2-oxoglutarate = oxaloacetate + L-glutamate.
Identifier: GO:0004069
Synonyms: L-aspartate:2-oxoglutarate aminotransferase activity
Parent terms: is a amino acid transaminase activity
Aspect: molecular function
Evidence codes: IBA biological aspect of ancestor; IEA electronic annotation; IMP mutant phenotype; ISS sequence or structural similarity

Genes annotated directly (2):
- caa1 (aspartate aminotransferase): enables, IEA; ISS; IBA
- maa1 (aspartate aminotransferase Maa1): enables, IMP (happens during cellular response to nitrogen starvation; part of L-glutamate biosynthetic process) PMID:39502420; IEA; ISS; IBA
